Organism: Mus musculus
Source: miEAA, miRWalk GO mature

microRNAs (53):
- mmu-let-7b-5p
- mmu-miR-103-3p
- mmu-miR-122-5p
- mmu-miR-124-3p
- mmu-miR-125a-5p
- mmu-miR-126a-3p
- mmu-miR-126a-5p
- mmu-mir-132
- mmu-miR-132-3p
- mmu-miR-133a-3p
- mmu-miR-134-5p
- mmu-miR-135a-5p
- mmu-miR-136-5p
- mmu-mir-137
- mmu-miR-140-5p
- mmu-miR-145a-5p
- mmu-miR-149-5p
- mmu-miR-155-5p
- mmu-miR-15a-5p
- mmu-miR-16-5p
- mmu-miR-17-5p
- mmu-miR-181a-5p
- mmu-miR-181b-5p
- mmu-miR-195a-5p
- mmu-miR-199a-5p
- mmu-miR-19b-3p
- mmu-miR-1a-3p
- mmu-miR-204-5p
- mmu-miR-205-5p
- mmu-miR-211-5p
- mmu-miR-217-5p
- mmu-miR-218-5p
- mmu-miR-223-3p
- mmu-miR-23a-3p
- mmu-miR-24-3p
- mmu-miR-2861
- mmu-miR-301b-3p
- mmu-miR-30c-5p
- mmu-miR-30e-5p
- mmu-miR-324-3p
- mmu-miR-338-3p
- mmu-miR-340-5p
- mmu-miR-34a-5p
- mmu-miR-34c-5p
- mmu-miR-362-5p
- mmu-miR-363-3p
- mmu-miR-425-5p
- mmu-miR-449a-5p
- mmu-miR-503-5p
- mmu-miR-541-5p
- mmu-miR-7b-5p
- mmu-miR-9-5p
- mmu-miR-93-5p

microRNA set: GO0000790 nuclear chromatin
